peptide metabolic process
Dictyostelium discoideum, Gene Ontology annotations

The chemical reactions and pathways involving peptides, compounds of two or more amino acids where the alpha carboxyl group of one is bound to the alpha amino group of another.

Identifier: GO:0006518
Synonyms: peptide metabolism
Parent terms: is a metabolic process
Child terms with annotated genes: peptide biosynthetic process (5); peptide catabolic process (7)
Aspect: biological process
Evidence codes: IBA biological aspect of ancestor

Genes annotated directly (2):
- DDB_G0284701 (mandelate racemase/muconate lactonizing enzyme domain-containing protein): involved in, IBA
- DDB_G0288963 (peptidase M14 family protein): involved in, IBA

Further genes annotated to more specific terms (12):
DDB_G0273419 DDB_G0273539 DDB_G0285823 DDB_G0286821 DDB_G0287389 DDB_G0287851 DDB_G0294004 gcsA gshB lkhA psaA psaB
